Phenotype: impaired spatial learning
Species: Rattus norvegicus
Database: Rat Genome Database, Mammalian Phenotype annotations
Description: impaired ability to ascertain or acquire spatial location information in order to improve navigation or other behavior using such location cues
Identifier: MP:0012307
Parent terms: is a abnormal spatial learning; is a impaired learning

Genes whose perturbation gives this phenotype (7):
- Fmr1 (fragile X messenger ribonucleoprotein 1): PMID:28894415; PMID:38378836; PMID:36536454
- Ngly1 (N-glycanase 1): PMID:32259258
- Cacna1c (calcium voltage-gated channel subunit alpha1 C): PMID:29800644
- Gad1 (glutamate decarboxylase 1): PMID:33293518
- Galt (galactose-1-phosphate uridylyltransferase): PMID:31845342
- Kit (KIT proto-oncogene receptor tyrosine kinase): PMID:11112797
- Chrna7 (cholinergic receptor nicotinic alpha 7 subunit): PMID:17055644
